# abnormal cellular replicative senescence

Organism: Mus musculus
Source: Mouse Genome Informatics, Mammalian Phenotype annotations of single-gene genotypes

anomaly in the process in which a cell progresses from its inception to the end of its lifespan, which occurs as the cell continues cycles of growth and division

Genes whose perturbation gives this phenotype (3):
- Trp63 (transformation related protein 63): Trp63<tm2.1Aam>/Trp63<tm2.1Aam> PMID:19898465
- Bub1b (BUB1B, mitotic checkpoint serine/threonine kinase): Bub1b<tm1Jvd>/Bub1b<tm1Jvd> PMID:15208629
- Ninj1 (ninjurin 1): Ninj1<tm1b(KOMP)Wtsi>/Ninj1<tm1b(KOMP)Wtsi> PMID:23690620

Further genes annotated to more specific terms (68):
- Atmin (ATM interactor)
- Atr (ataxia telangiectasia and Rad3 related)
- Babam2 (BRISC and BRCA1 A complex member 2)
- Bmi1 (Bmi1 proto-oncogene, polycomb ring finger)
- Brca1 (breast cancer 1, early onset)
- Brca2 (breast cancer 2, early onset)
- Brip1 (BRCA1 interacting protein C-terminal helicase 1)
- Bub1 (BUB1, mitotic checkpoint serine/threonine kinase)
- Cdc14b (CDC14 cell division cycle 14B)
- Cdk5rap2 (CDK5 regulatory subunit associated protein 2)
- Cdkn1a (cyclin dependent kinase inhibitor 1A)
- Cdkn2a (cyclin dependent kinase inhibitor 2A)
- Cks1b (CDC28 protein kinase 1b)
- Clpp (caseinolytic mitochondrial matrix peptidase proteolytic subunit)
- Cpne7 (copine VII)
- Ctc1 (CTS telomere maintenance complex component 1)
- Cul7 (cullin 7)
- Dino (damage induced long noncoding RNA)
- Eloa (elongin A)
- Ep300 (E1A binding protein p300)
- Ercc1 (excision repair cross-complementing rodent repair deficiency, complementation group 1)
- Ercc6l (excision repair cross-complementing rodent repair deficiency complementation group 6 like)
- Ewsr1 (Ewing sarcoma breakpoint region 1)
- Fanci (Fanconi anemia, complementation group I)
- Fxn (frataxin)
- Ggct (gamma-glutamyl cyclotransferase)
- Gins3 (GINS complex subunit 3)
- Gnl3 (guanine nucleotide binding protein nucleolar 3)
- H3f4 (H3.4 histone, cluster member)
- Hat1 (histone aminotransferase 1)
- Ing1 (inhibitor of growth family, member 1)
- Kdm5a (lysine demethylase 5A)
- Kmt2a (lysine (K)-specific methyltransferase 2A)
- Mapkapk5 (MAP kinase-activated protein kinase 5)
- Mcm9 (minichromosome maintenance 9 homologous recombination repair factor)
- Mettl15 (methyltransferase like 15)
- Mtf2 (metal response element binding transcription factor 2)
- Ncoa4 (nuclear receptor coactivator 4)
- Nono (non-POU-domain-containing, octamer binding protein)
- Oga (O-GlcNAcase)
- Pa2g4 (proliferation-associated 2G4)
- Patz1 (POZ (BTB) and AT hook containing zinc finger 1)
- Pcbp4 (poly(rC) binding protein 4)
- Phc2 (polyhomeotic 2)
- Ppp1r13l (protein phosphatase 1, regulatory subunit 13 like)
- Prmt6 (protein arginine N-methyltransferase 6)
- Prmt7 (protein arginine N-methyltransferase 7)
- Rad9b (RAD9 checkpoint clamp component B)
- Rtel1 (regulator of telomere elongation helicase 1)
- Scmh1 (Scm polycomb group homolog 1)
- Sirt2 (sirtuin 2)
- Sirt6 (sirtuin 6)
- Skil (SKI-like proto-oncogene)
- Slx4 (SLX4 structure-specific endonuclease subunit)
- Smurf2 (SMAD specific E3 ubiquitin protein ligase 2)
- Sprtn (SprT-like N-terminal domain)
- Terf1 (telomeric repeat binding factor 1)
- Tert (telomerase reverse transcriptase)
- Tpp2 (tripeptidyl peptidase II)
- Trim27 (tripartite motif-containing 27)
- Trp53 (transformation related protein 53)
- Ubc (ubiquitin C)
- Uimc1 (ubiquitin interaction motif containing 1)
- Usp4 (ubiquitin specific peptidase 4)
- Xrcc6 (X-ray repair cross complementing 6)
- Ybx1 (Y box protein 1)
- Zcchc17 (zinc finger, CCHC domain containing 17)
- Zfp277 (zinc finger protein 277)

Identifier: MP:0008007
Parent terms: is a abnormal cell physiology
Child terms with annotated genes: early cellular replicative senescence (59); delayed cellular replicative senescence (11)
